# xanthophyll biosynthetic process

Organism: Arabidopsis thaliana
Source: Gene Ontology annotations
Aspect: biological process
Evidence codes: IBA biological aspect of ancestor; IEA electronic annotation; IGI genetic interaction; IMP mutant phenotype

The chemical reactions and pathways resulting in the formation of xanthophylls, oxygen-containing carotenoids.

Genes annotated directly (5):
- ABA1 (zeaxanthin epoxidase (ZEP) (ABA1)): acts upstream of or within, IMP PMID:9668132 | involved in, IBA; IEA
- AT1G28100 (uncharacterized protein): involved in, IMP PMID:24506237; IBA; IEA
- CYP97A3 (cytochrome P450, family 97, subfamily A, polypeptide 3): acts upstream of or within, IGI with BETA-OHASE 1, BETA-OHASE 2 PMID:16890225 | involved in, IBA
- LUT2 (Lycopene beta/epsilon cyclase protein): acts upstream of or within, IGI with BETA-OHASE 1, BETA-OHASE 2 PMID:16890225 | involved in, IBA
- RIF10 (polyribonucleotide nucleotidyltransferase): acts upstream of or within, IMP PMID:16531478

Genes annotated directly: involved in, IBA (5):
- BETA-OHASE 2 (beta-carotene hydroxylase 2)
- ABA4 (abscisic acid (aba)-deficient 4)
- LYC (lycopene cyclase)
- BETA-OHASE 1 (beta-hydroxylase 1)
- AT3G24200 (FAD/NAD(P)-binding oxidoreductase family protein)

Identifier: GO:0016123
Synonyms: xanthophyll anabolism; xanthophyll biosynthesis; xanthophyll formation; xanthophyll synthesis
Parent terms: is a carotenoid biosynthetic process; is a xanthophyll metabolic process
